Structure: uvea
Species: Mus musculus
Database: Alliance of Genome Resources curated wild-type expression
Identifier: EMAPA:35901
Parent terms: part of eye
Child terms with annotated genes: ciliary body (137); optic choroid (54); iris (56)
Aspect: anatomical structure

Genes expressed here (4):
- Axl (AXL receptor tyrosine kinase): (TS28, knock-in reporter)
- Efemp2 (epidermal growth factor-containing fibulin-like extracellular matrix protein 2): (TS28, knock-in reporter)
- Optn (optineurin): (TS28, immunohistochemistry) PMID:15607428
- Psip1 (PC4 and SFRS1 interacting protein 1): (TS28, immunohistochemistry) PMID:16980622

Further genes annotated to more specific terms (185):
Megf9, Adamts10, Tcn2, Pax6, Gpr143, Th, Fgf2, Atp6v1b1, Hspa8, Cxcl12, Slc6a9, Wnt8b, Six6, Hsp90aa1, Slc7a11, Cacng4, Pitx2, Ptgds, Tgfbr1, Dct, Optc, Gpnmb, Abcf1, Tgfbi, Mmp16,
Col1a1, Fzd8, Rho, Ftl1, Etv4, Gsk3b, Rdh11, Palmd, Lamc2, Hsd17b11, Mirlet7d, Aldh1a1, Six3, Eno1, Hsp90ab1, Gja5, Penk, Vsx2, Pdgfrb, Sybu, Tubb3, Atp6v0a4, Wnt7a, Capn7, Igf2,
Tcf7, Sumo2, Nectin3, Tcirg1, Msx1, Nes, C1qtnf5, Ctnnb1, Igfbp7, Reln, Prelp, Etv1, Polk, Col9a3, Hes1, Pde2a, Ccnd2, Lamc1, Slc16a1, Tgfb2, Sumo3, Mtmr2, Fzd1, Gpsm2, Gjc1,
Grik5, Tsc22d1, Mtmr1, Emcn, Tyr, Ppm1g, Dkk1, Sod1, Cyp1b1, Vegfa, Dll1, H19, Etv5, Cd63, Maob, Wfdc1, Acta2, Adamtsl4, Ltbp1, Amelx, Itgb5, Wnt5a, Fzd4, Cited4, Cerk,
Rdh10, Pcp4, Slc7a8, Cdkn1c, Rhbdf1, Mitf, Lmbr1l, Zic1, Atp6v0a1, Dkk2, Dkk3, Col9a1, Otx2, Ppm1f, Adipor2, Atp6v0a2, Zic2, Acvrl1, Dab1, Rere, Lhx2, Kcnh5, Serpinh1, Adamts9, Ltbp2,
Hspg2, Npnt, Wnt2b, Lats2, Itln1, Gatad1, Psap, Grk5, Kdr, Crhbp, Cdh3, Gja4, Gabrq, B130021B11Rik, Col2a1, Rgs5, Wnt8a, Slc25a21, Bmp7, Mapkapk2, Celsr2, Esrra, Zfp354c, Myoc, Vcl,
Bsg, Pdgfra, Col4a1, Ninj1, Wnt5b, Rpe65, Cerkl, Sgk1, Slc9a6, Adgrb2, Hspd1, Slc3a2, Cdh11, Crb1, Thbs3, Adgre5, Rdh12, Atp8a1, Gja1, Rax, Sema6c, Cxcl14, Oca2, Col9a2, Esrrg,
Timp3, Necab2, Dapl1, Gtf2ird1, Cdh2, Gria3, Lamc3, Otx1, Pecam1, Ccnd3
